# central sleep apnea

Organism: Mus musculus
Source: Alliance of Genome Resources disease annotations
Evidence codes: IEA electronic annotation

A sleep apnea that is characterized by a malfunction of the basic neurological controls for breathing rate and the failure to give the signal to inhale, causing the individual to miss one or more cycles of breathing.

Associated genes (3):
- Nos3 (nitric oxide synthase 3, endothelial cell): marker via orthology, IEA based on NOS3 (Hsa)
- Tac1 (tachykinin 1): implicated via orthology, IEA based on Tac1 (Rno)
- Tacr1 (tachykinin receptor 1): implicated via orthology, IEA based on Tacr1 (Rno)

Further genes annotated to more specific terms (5):
Tlx3, Myo1h, Bdnf, Lbx1, Phox2b

Identifier: DOID:9220
Synonyms: central alveolar hypoventilation; central alveolar hypoventilations; Central Alveolar Hypoventilation Syndrome; Central Apnea; central apneas; Central Sleep Apneas
Parent terms: is a sleep apnea
Child terms with annotated genes: congenital central hypoventilation syndrome (5)
